system development (GO:0048731)
Homo sapiens, miEAA, GO Annotations indirect mature

microRNAs (20):
hsa-miR-3613-3p, hsa-miR-6771-3p, hsa-miR-4684-5p, hsa-miR-548s, hsa-miR-609, hsa-miR-3926, hsa-miR-3665, hsa-miR-4455, hsa-miR-3190-5p, hsa-miR-7150, hsa-miR-6772-5p, hsa-miR-3675-3p, hsa-miR-6776-5p, hsa-miR-26b-5p, hsa-miR-5589-5p, hsa-miR-548c-3p, hsa-miR-4736, hsa-miR-490-3p, hsa-miR-4763-3p, hsa-miR-1207-5p
